GO term: sulfur dioxygenase activity
Species: Sus scrofa
Database: Gene Ontology annotations
Description: Catalysis of the reaction: S-sulfanylglutathione + O2 + H2O = sulfite + glutathione + 2 H+.
Identifier: GO:0050313
Synonyms: sulphur dioxygenase activity
Parent terms: is a oxidoreductase activity, acting on single donors with incorporation of molecular oxygen, incorporation of two atoms of oxygen
Aspect: molecular function
Evidence codes: IBA biological aspect of ancestor; IEA electronic annotation

Genes annotated directly (1):
- ETHE1 (ETHE1 persulfide dioxygenase): enables, IEA; IBA
